Organism: Saccharomyces cerevisiae S288C
Source: Gene Ontology annotations
Aspect: molecular function
Evidence codes: IDA direct assay

Genes annotated directly (1):
- RTT109: enables, IDA PMID:31194870

GO term: histone H3K14 acetyltransferase activity
Catalysis of the reaction: acetyl-CoA + histone H3 L-lysine (position 14) = CoA + histone H3 N6-acetyl-L-lysine (position 14).
Identifier: GO:0036408
Synonyms: histone acetylase activity (H3-K14 specific); histone acetyltransferase activity (H3-K14 specific); histone H3-K14 acetyltransferase activity; histone lysine N-acetyltransferase activity (H3-K14 specific)
Parent terms: is a histone H3 acetyltransferase activity
